Disease: mitochondrial complex III deficiency nuclear type 6
Species: Rattus norvegicus
Database: Rat Genome Database disease ontology annotations
Description: A mitochondrial complex III deficiency characterized by onset in early childhood of episodic acute lactic acidosis, ketoacidosis, and insulin-responsive hyperglycemia, usually associated with infection and that has material basis in homozygous mutation in the CYC1 gene on chromosome 8q24.
Identifier: DOID:0080115
Synonyms: CYC1-RELATED CONDITION; MC3DN6
Parent terms: is a mitochondrial complex III deficiency
Evidence codes: ISO sequence orthology

Genes annotated directly (1):
- Cyc1 (cytochrome c-1): ISO from OMIM; ISO from ClinVar PMID:25741868
